Organism: Caenorhabditis elegans
Source: Alliance of Genome Resources disease annotations
Evidence codes: IEA electronic annotation

Associated genes (1):
- egl-44 (TEA domain-containing protein;Transcription enhancer factor-like protein egl-44): implicated via orthology, IEA based on TEAD1 (Hsa)

Disease: Sveinsson chorioretinal atrophy
An eye disease characterized by presence in the fundus of progressive bilateral retinal and choroidal atrophy leading to central vision loss that has material basis in heterozygous mutation in TEAD1 on 11p15.3.
Identifier: DOID:0111228
Synonyms: AA; atrophia areata; helicoidal peripapillary chorioretinal degeneration; helicoid peripapillary chorioretinal degeneration; HPCD; peripapillary chorioretinal degeneration, Icelandic type
Parent terms: is a corneal dystrophy; is a retinal degeneration
